Organism: Canis lupus familiaris
Source: Gene Ontology annotations
Aspect: biological process
Evidence codes: IBA biological aspect of ancestor; IEA electronic annotation

Genes annotated directly (3):
- DXO: involved in, IBA; IEA
- NUDT12 (nudix hydrolase 12): involved in, IEA
- NUDT16 (nudix hydrolase 16): involved in, IEA

GO term: NAD-cap decapping
Cleavage of the 5'-NAD-cap of an RNA. The NAD-cap is present at the 5'-end of some RNAs in both bacetria and eukaryotes. While it promotes RNA stability in bacteria, it promotes RNA decay in eukaryotes.
Identifier: GO:0110155
Parent terms: is a RNA decapping
